# Alternative pathway of fetal androgen synthesis

Organism: Homo sapiens
Source: Harmonizome dataset WikiPathways Pathways 2024
Set type: pathway
Association: protein-pathway associations from curated pathways
Measurement: association by literature curation

Genes (11):
- HSD17B3 (hydroxysteroid 17-beta dehydrogenase 3)
- AKR1C2 (aldo-keto reductase family 1 member C2)
- SRD5A2 (steroid 5 alpha-reductase 2)
- POR (cytochrome p450 oxidoreductase)
- CYP17A1 (cytochrome P450 family 17 subfamily A member 1)
- HSD17B6 (hydroxysteroid 17-beta dehydrogenase 6)
- HSD3B2 (hydroxy-delta-5-steroid dehydrogenase, 3 beta- and steroid delta-isomerase 2)
- CYB5A (cytochrome b5 type A)
- STAR (steroidogenic acute regulatory protein)
- CYP11A1 (cytochrome P450 family 11 subfamily A member 1)
- AKR1C4 (aldo-keto reductase family 1 member C4)

Link: https://www.wikipathways.org/pathways/WP4524.html
